Organism: Homo sapiens
Source: CellMarker 2.0
Tissue: Lung
Condition: Chronic Myeloid Leukemia

Marker genes (1):
- SMAD1 (SMAD family member 1): reported as BSP1; experiment (PMID 1971264)

Cell type: Basophil, Lung, Chronic Myeloid Leukemia
Cell Ontology: CL:0000767
Papers: Further characterization of surface membrane structures expressed on human basophils and mast cells. International archives of allergy and applied immunology 1990 (PMID 1971264)
